# DTHD1

Organism: Homo sapiens
Source: miEAA, miRTarBase mature

microRNAs (24):
- hsa-miR-7850-5p
- hsa-miR-4667-3p
- hsa-miR-6769b-3p
- hsa-miR-7111-3p
- hsa-miR-3663-3p
- hsa-miR-4723-3p
- hsa-miR-4739
- hsa-miR-3183
- hsa-miR-4790-3p
- hsa-miR-6505-5p
- hsa-miR-130b-5p
- hsa-miR-7106-5p
- hsa-miR-766-5p
- hsa-miR-6754-5p
- hsa-miR-4270
- hsa-miR-6716-5p
- hsa-miR-4441
- hsa-miR-6783-5p
- hsa-miR-369-3p
- hsa-miR-4753-3p
- hsa-miR-6124
- hsa-miR-1321
- hsa-miR-7848-3p
- hsa-miR-4756-5p
